Organism: Candida albicans SC5314
Source: Gene Ontology annotations
Aspect: cellular component
Evidence codes: IBA biological aspect of ancestor

Genes annotated directly (3):
- CAALFM_CR06090WA (TOR complex subunit): part of, IBA
- TSC11: part of, IBA
- CAALFM_C112430WA (uncharacterized protein): part of, IBA

GO term: TORC2 complex
A protein complex that contains at least TOR (target of rapamycin) and Rictor (rapamycin-insensitive companion of TOR), or orthologs of, in complex with other signaling components. Mediates the phosphorylation and activation of PKB (also called AKT). In Saccharomyces, the complex contains Avo1p, Avo2p, Tsc11p, Lst8p, Bit61p, Slm1p, Slm2p, and Tor2p.
Identifier: GO:0031932
Synonyms: rapamycin and nutrient-insensitive TOR complex; TOR complex 2; TORC 2 complex; TORC2
Parent terms: is a TOR complex
